Organism: Homo sapiens
Source: KEA3, GTEx.coexp library
Content: genes co-expressed with the kinase across GTEx samples

Co-expressed genes (300):
ACTR2, ACTR3, ALG10, ALG10B, ALYREF, ANAPC1, ANKRD33B, AQR, ARHGAP11A, ASCC3, ASPM, ATAD2, ATAD5, AURKA, AURKB, BCL2L12, BFSP2, BIRC5, BORA, BRCA1, BRCA2, BRIP1, BTLA, BUB1, BUB1B,
BUB3, C4orf46, C5orf34, CAPZA1, CCDC18, CCNA2, CCNB1, CCNF, CCT8, CD48, CD70, CDC20, CDC23, CDC6, CDCA4, CDCA8, CDK1, CDK12, CDT1, CENPA, CENPE, CENPF, CENPH, CENPI, CENPK,
CENPL, CENPM, CENPW, CEP128, CEP55, CHAF1A, CHEK1, CIP2A, CKAP2, CKAP2L, CKS1B, CLECL1, CLSPN, CSTF3-DT, DARS2, DDIAS, DDX18, DEPDC1, DEPDC1B, DGUOK-AS1, DIS3, DLGAP5, DSCC1, DTL, E2F7,
ECD, ECT2, EDEM1, EED, EME1, EML2-AS1, ENO1, ERCC6L, ESCO2, EXO1, EXOSC9, EZH2, FAAP24, FAM111B, FANCB, FANCD2, FANCI, FBXO5, FDXACB1, FEN1, FIRRM, FOXM1, GABPB1, GCSAM, GINS2,
GINS4, GPHRB, GTSE1, HASPIN, HAUS1, HAUS2, HAUS8, HEATR1, HELLS, HJURP, HMGA1, HMGB2, HMMR, IKZF2, IKZF3, IL21R, IRF4, ITGA4, KHDRBS1, KIF11, KIF14, KIF18A, KIF18B, KIF20A, KIF20B,
KIF23, KIF4A, KIFC1, KNTC1, LDHA, LINC01572, LMNB1, LPXN, LY75, MAD2L1, MAGOHB, MALT1, MBD2, MCM10, MCM2, MCM3, MCM4, MCM5, MCM6, MELK, MGAT2, MIS18A, MIS18BP1, MKI67, MMS22L,
MND1, MOB1A, MRE11, MTDH, MTFR2, MYBL2, NCAPD2, NCAPG, NCAPG2, NCAPH, NCOA3, NDC1, NDC80, NEIL3, NEMP1, NFKB1, NIPA2, NPAT, NPM1, NRAS, NUP107, NUP153, NUP205, NUP37, NUSAP1,
OAS2, ORC1, ORC6, P2RY10, PA2G4, PAICS, PALB2, PCLAF, PCNA, PGAM1, PGK1, PI4K2B, PIF1, PIMREG, PLK1, PLK4, PMAIP1, POLA2, POLD1, POLE2, POLH, POLQ, POP1, PPAT, PPIH,
PRC1, PRIM1, PRKDC, PRPF40A, PRR11, QTRT2, RACGAP1, RAD18, RAD51, RAD51AP1, RAD54B, RECQL, RFC2, RFC3, RFC4, RFC5, RFWD3, RMI2, RNASEH2A, RPA3, RPL22L1, RPS17, RRM1, RRM2, RUMY1,
RUMY2, RUMY4, SAAL1, SASS6, SERBP1, SGO1, SHCBP1, SKA1, SKA3, SLAMF1, SLAMF7, SLC16A1-AS1, SLX4IP, SMC2, SMC4, SNHG3, SNORA62, SNORA73B, SNORD17, SNRPB, SNRPD1, SNRPE, SPC24, SPC25, SRP72,
SRSF10, STAT1, STIL, SUZ12, TAF2, TCF19, TEC, TFDP1, TGS1, TICRR, TIMELESS, TIPIN, TK1, TMA16, TMPO, TMPPE, TMX1, TNFAIP8, TNFRSF13B, TNFRSF8, TNFSF9, TOP2A, TOPBP1, TP53, TPX2,
TTF2, TUBB, TYMS, UBE2C, UBL7-DT, UBR5, VRK1, VRK2, WDFY1, WDHD1, WDR76, XRCC2, XRCC5, ZBTB24, ZCCHC7, ZGRF1, ZNF26, ZNF367, ZNF492, ZNF695, ZNF724, ZNF813, ZNF878, ZUP1, ZWINT

Kinase: MASTL (microtubule associated serine/threonine kinase like)
